calcium metabolism disease
Homo sapiens, Alliance of Genome Resources disease annotations

Disorders in the processing of calcium in the body: its absorption, transport, storage, and utilization.

Identifier: DOID:10575
Synonyms: calcium metabolism disorder; calcium metabolism disorders
Parent terms: is a mineral metabolism disease
Child terms with annotated genes: renal hypomagnesemia 5 with ocular involvement (1); rickets (17); hypercalcemia (9); calcinosis (78); pseudohypoparathyroidism (4); Hypercalciuria (6); Hypocalcemia (8)
Evidence codes: IAGP association of genotype and phenotype; IEA electronic annotation

Associated genes (5):
- ADCY10 (adenylate cyclase 10): implicated, IAGP
- AKAP5 (A-kinase anchoring protein 5): marker via orthology, IEA based on Akap5 (Rno)
- CASR (calcium sensing receptor): implicated, IAGP PMID:12239240; IAGP PMID:20602573 | marker via orthology, IEA based on Casr (Rno)
- TBX1 (T-box transcription factor 1): implicated, IAGP PMID:32110744
- VDR (vitamin D receptor): marker via orthology, IEA based on Vdr (Rno)

Shown not to apply (1):
- CASR : not implicated, IAGP PMID:19887834

Further genes annotated to more specific terms (101):
ABCC6, ADAR, AGER, AGT, ALPG, ALPI, ALPL, ALPP, AMELX, AMELY, AMMECR1, AP2S1, ATP5F1D, BGLAP, BMP4, BRD4, CD40, CD40LG, CENPC, CLCN3, CLCN4, CLCN5, CLDN19, CMPK2, CTNNB1,
CXCL8, CYP24A1, CYP27B1, CYP2R1, CYP3A4, DMP1, ENPP1, ERBB2, FAM111A, FAM20A, FAM20C, FBN1, FGF23, GALNT3, GNA11, GNAS, GNAS-AS1, GOLGB1, GPX1, GPX3, GSN, IFIH1, IL6, ISG15, JAM2,
KL, LBR, LSM11, MGP, MIR133B, MIR155, MTHFR, MYORG, NAA60, NOTCH1, NT5E, OCLN, PDGFB, PDGFRB, PHACTR1, PHEX, PIK3R1, PLA2G7, POLG2, PTH, PTH1R, PTHLH, RNASEH2A, RNASEH2B, RNASEH2C,
RNU7-1, RRP12, RUNX2, SAMD9, SAMD9L, SAMHD1, SLC20A2, SLC29A1, SLC34A1, SLC34A2, SLC34A3, SMARCA4, SNORD118, SOD1, SOD2, SPARC, SPINK1, SPP1, STX16, TAGLN, TNFRSF11B, TREX1, TRMT5, TRPM6, VKORC1,
XPR1
